# SCX (scleraxis bHLH transcription factor)

Organism: Homo sapiens
Source: ChEA3 tissue library, endocrine glands
Content: genes co-expressed with the factor in samples of this tissue

Co-expressed genes (300):
DUOXA1, NAB2, NKX2-1, TMEM243, SEMA3F, VWA1, NPC2, TMT1B, HEY2, CRIP2, CNKSR1, TNFSF13, PPP1R7, SSH3, EPS8L1, EVPL, RAB25, PPARD, LMO3, S100A13, INHBB, SFTA3, EFHD2, SLC22A31, ASPNAT,
PRSS8, MARCKSL1, KRT27, RHPN1, CAMSAP3, GGTLC5P, KCNK5, KIF22, FOXP4, MXRA8, LGALS3, STING1, KRTAP5-10, TPT1, MPZL2, EMC10, IGSF8, FBN3, ST3GAL5, DUOX1, CERS4, RALY, S100A1, ORMDL3, LTBP3,
KLHDC8A, PTK2B, LPAR5, GOLGA8A, STXBP6, HDAC1, FOXQ1, RGL3, PGAP3, APLP2, RING1, SLC22A17, SYTL1, C1QTNF5, CLDN3, LSR, DUSP6, PRR15, GGT8P, AQP1, AP1M2, S100A4, UBE2QL1, NHERF2, CLDN7,
NAALADL1, RAB11B, KRTDAP, COL8A2, CBLN1, LCN12, DPRXP2, VSIG2, PPDPF, DYNC2I2, GNAS, PRR29, TSC22D1, HNRNPUL2, EFEMP2, GLT1D1, ARHGEF19, GGT1, ECM1, KRT18, GALNT12, ECRG4, GOLGA8B, AC072052.7, SPRY1,
ZBTB42, SLCO1C1, CLIC3, ERFE, EPHB6, ELOCP20, HPN, PLVAP, ALKAL1, GGT3P, DDAH2, LTBP4, ENPP7P11, RNF224, ACOX2, EPCAM, RASD2, RAB27A, WFDC2, CYBA, RAPGEF3, COXFA4L2, GJB3, OR51E1, SNX1,
RUSF1, BHLHE41, TMC6, VASN, SSBP4, RXRG, BDH2, GRB7, AC255361.1, SNX22, PTK7, IGFALS, SPINT2, FSCN2, EFHD1, FOXI2, DLL4, BNIP3P15, ARHGEF16, AC000095.9, SOX18, SIGIRR, CACNB1, TMC4, LHPP,
ELMO3, PATZ1, NINJ1, SUSD2, PRDM1, TRAV30, F8A1, XXCOS-LUCA11.5, CHPF, ARHGAP27, TDRP, CRTC1, KCNC3, VEGFC, MFSD6L, CITED1, HOPX, S100A6, TPPP3, FUCA1, TMEM125, TRPC2, RTL4, KRTAP5-9, BPIFB5P,
RAMP2, CORO1B, HGSNAT, GGTLC1, SLC38A10, TSPAN4, EEF1DP4, CD81, ESAM, PBXIP1, ZNF319, TCERG1L, SLCO2A1, STXBP2, AQP5, SELENOW, NKX2-8, TGFA, PDLIM4, ALS2CL, CLDN16, ABHD14B, F11R, DRC11, WDR6,
MUC15, ANXA1, RP5-831C21.1, GNB2, TRAF4, ETV4, RPL39P40, WDR86, CD63, GPR27, ERBB2, RNF146, TP53I11, RNF128, TSTD1, TMED3, CD164L2, CLPTM1L, MAP3K11, FAM171A2, ANKS6, RBPMS, ABCA2, DUOXA2, BHLHE40,
RP11-848P1.7, NALF2, IER2, IGFBP6, CAPN1, TIMM8AP1, TRAV27, DNAJB2, EPOR, PBX2, S100A5, LBH, COX4I2, PYGO2, PPIC, SALL1, TMEM9B, PASK, PLPP3, C3orf36, PPP1R14C, PHEX, MAL, DCST2, CYTH2,
CTA-246H3.8, MAGEF1, SLC75A1, ADGRL1, ELFN1, ARVCF, NYNRIN, NMB, HLA-DMB, RTL5, ZNF428, INPP5K, ADGRG1, RIPPLY1, DAPL1, PLXNB1, PRKD2, PDE8B, C1orf116, VAMP1, ABHD12, DLX3, PTMA, ZNF865, LRRC75B,
AKT1, FYN, MBD6, STIM1, TLE2, THEM5, ATP4B, ZSCAN18, BCAM, NFKBIL1, PTP4A3, RPS4X, CISH, CARNS1, PLEKHH3, SSTR3, GNL1, GPR108, ISLR, ICAM5, PDIA3, GSDMD, LDOC1, FHOD1, RTN4R
